Organism: Drosophila melanogaster
Source: FlyBase phenotype annotations (phenotypic class, or the anatomical structure affected)

Genes whose perturbation gives this phenotype (4):
- ap (apterous): ap<P44> PMID:1524829
- Dr (Drop): Dr<Δ68> PMID:9486795
- LanA (Laminin A): LanA<9-32> (embryonic stage) PMID:7781902
- numb (numb): numb<1> PMID:9428422

Phenotype: muscle cell of abdominal 5 ventral acute muscle 3
Any muscle cell (FBbt:00005074) that is part of some abdominal 5 ventral acute muscle 3 (FBbt:00058636).
Identifier: FBbt:00000826
Synonyms: A5 VA3 cell
Parent terms: is a muscle cell of ventral acute muscle 3; is a abdominal 5 ventral acute muscle cell; part of abdominal 5 ventral acute muscle 3
